Organism: Saccharomyces cerevisiae S288C
Source: Saccharomyces Genome Database phenotype annotations

Genes whose perturbation gives this phenotype (3):
- TEF4 (translation elongation factor EF1B gamma): null, classical genetics PMID:17179749
- CAM1 (translation elongation factor EF1B gamma): null, classical genetics PMID:17179749
- TOA2 (transcription initiation factor IIA subunit gamma): conditional, classical genetics PMID:16835452

Phenotype: oxidative stress resistance: increased (cadmium sulfate)
Parent terms: is a oxidative stress resistance: increased
